Hilar lymph node enlargement
Homo sapiens, Human Phenotype Ontology gene annotations

Hilar lymphadenopathy is swelling or enlargement of lymph nodes localized in hila, wedge-shaped anatomical structures containing pulmonary vessels, major bronchi, nerves and lymph nodes. Hilar lymph nodes are not visible on chest X-ray if they are not enlarged. Hilar lymph node enlargement can be caused by benign and malignant conditions and can be symmetrical (bilateral) or asymmetrical (unilateral).

Identifier: HP:0034388
Synonyms: Hilar adenopathy; Hilar lymphadenopathy
Parent terms: is a Lymphadenopathy

Genes with this phenotype in their diseases (1):
- AGR2 (anterior gradient 2, protein disulphide isomerase family member): respiratory infections, recurrent, and failure to thrive with or without diarrhea (OMIM:620233, 5/13)

Genes in whose patients this phenotype was looked for and not seen (1):
- FLT3LG (fms related receptor tyrosine kinase 3 ligand): immunodeficiency 125 (OMIM:620926, 0/1)
